Organism: Mus musculus
Source: miEAA, miRWalk GO mature

microRNAs (11):
- mmu-miR-16-5p
- mmu-miR-30e-5p
- mmu-miR-24-3p
- mmu-miR-103-3p
- mmu-miR-1a-3p
- mmu-miR-133a-3p
- mmu-miR-17-5p
- mmu-miR-206-3p
- mmu-miR-449a-5p
- mmu-miR-362-5p
- mmu-miR-301b-3p

microRNA set: GO0006270 dna replication initiation
